# PMC6125328 F1

Organism: Homo sapiens
Source: Enrichr library PFOCR Pathways 2023
Set type: genes read from a pathway figure of a published paper
Resource: https://pfocr.wikipathways.org/

Genes (10):
- MALT1 (MALT1 paracaspase)
- SYK (spleen associated tyrosine kinase)
- OSCAR (osteoclast associated Ig-like receptor)
- CYLD (CYLD lysine 63 deubiquitinase)
- SRC (SRC proto-oncogene, non-receptor tyrosine kinase)
- BCL10 (BCL10 immune signaling adaptor)
- CARD9 (caspase recruitment domain family member 9)
- BCR (BCR activator of RhoGEF and GTPase)
- CARD11 (caspase recruitment domain family member 11)
- CARD10 (caspase recruitment domain family member 10)

Study: PMC6125328
